SCN8A (Homo sapiens): relations recorded in curated interaction databases

SCN8A interacts with AGR2 (BioGRID) [PMID 30575818]; FGF13 (HPRD) [PMID 15282281]; FGF14 (IntAct/BioGRID) [PMID 22364545, 25659151, 29359916]; GNAO1 (HPRD) [PMID 10066808]; MAPK14 (HPRD) [PMID 16014723]; NEDD4 (BioGRID) [PMID 20530479]; PHB1 (IntAct) [PMID 20195357]; RNF123 (BioGRID) [PMID 29676528]; SCN4A (BioGRID) [PMID 33961781]; TOP3B (BioGRID) [PMID 35748872].